# GO0071277 cellular response to calcium ion

Organism: Mus musculus
Source: miEAA, miRWalk GO mature

microRNAs (15):
mmu-let-7b-5p mmu-miR-122-5p mmu-miR-124-3p mmu-miR-140-5p mmu-miR-149-5p mmu-miR-155-5p mmu-miR-16-5p mmu-miR-1a-3p mmu-miR-223-3p mmu-miR-24-3p mmu-miR-26a-5p mmu-miR-27b-3p mmu-miR-340-5p mmu-miR-425-5p mmu-miR-7b-5p
